Organism: Homo sapiens
Source: ChEA3 tissue library, prostate
Content: genes co-expressed with the factor in samples of this tissue

Co-expressed genes (300):
ZNF791, ZNF788P, ZNF556, ZNF674, TRIM72, NKAP, ZNF829, ZNF70, ORAI2, IKZF3, DDX25, CACNA1A, ZNF273, LRTOMT, ZNF570, FAAP24, DNAAF1, ZNF713, ZNF554, C2orf81, BCAS4, ZBTB8A, NQO2, MTCO1P25, NEK5,
SLC28A2, NSRP1, SAG, ZNF665, ZNF567, SLC2A11, RP11-44D5.1, DISP2, ABHD1, ZNF90, ABCC9, ZNF329, ZNF382, LRRC57, POLR1G, CFAP92, ZNF785, STAG3L2, PRR19, TMEM192, KIF6, KCTD19, PCDHB1, PURA, PTGES3L,
WDR31, ZNF557, SLC60A2, CA5A, PSPN, ITFG2, AC004953.1, RNFT2, ZNF396, HERC2P5, GEMIN6, RPP14, PDE4C, CTC-479C5.12, ERCC4, SPINK9, HERC2P8, FAM221B, FAM227A, ZNF8, ZKSCAN3, CRPPA, RP11-804M7.1, SNRNP35, RRP8,
TRMT9B, ZNF385C, ZNF44, TMEM266, TCF23, ARID3A, P2RX5-TAX1BP3, ZNF566, ZNF546, CCR4, STOML1, C5AR2, ODAPH, CRYBB2P1, MTND4P30, PAAF1, AC141586.5, PRR23C, ZNF20, CCNB3P1, TSLIG3C, SGK3, ZNF268, AL354828.1, DHODH,
C5orf63, TRMT10B, ARID4B, DNAAF4, AC008686.1, RUNDC1, LYPD5, NUPR1, RSU1P2, ZNF611, CCL22, DLEC1, CENATAC, PGBD4, ZNF257, TERB1, RP11-12A20.7, AC111200.2, HOATZ, CTD-2026D20.3, ZNF426, ANKS4B, COA8, SVOP, ZNF793,
DLEU1, ZFP82, SUN3, AMD1P4, SPDYE7P, MGC2752, GFOD2, ZBTB25, THOC2, SPATA31A7, SLA2, ZNF347, ZNF506, RP11-315D16.2, DPP6, ZNF527, RP11-1016B18.1, RP4-701O16.5, PHACTR1, FCAR, RP11-24B13.2, SHC1P2, MOBP, QTGAL, RP1-296G17.3,
GPR155, SPRYD4, ZNF548, POU6F2, RPL21P122, ZNF101, CCL15, NPFFR1, CMB9-22P13.1, ZNF383, DNAJC17, PTGIR, RRN3P3, PLA2G4C, LINC02210, RMND5B, ZDHHC24, ST13P15, NR1I3, ZBTB8B, OR7D2, PTGDR2, RPS6KA5, PLEKHA3, MESD,
ST13P2, BRICD5, RP11-551L14.4, CRLF2, ZNF844, SRPK2P1, MTO1, TMEM239, CHST5, PHKG1, PSMD10P2, RP11-345J4.5, RPL23AP57, RP11-10G12.2, ZC3H6, CDHR4, SLC25A16, CSTL1, RP11-15G8.1, MEFV, MORN3, MAFF, SCAND2P, COL28A1, KNOP1,
TMEM145, RP11-354K4.1, RAD51D, METTL2B, UEVLD, B3GNT4, PIPSL, ABHD18, MYL10, PPP1R27, RP11-130L8.3, RP11-734E19.1, ETFBKMT, CACNG8, FUT2BP, RPL12P12, FAM221A, NPM1P4, TAF8, NMNAT1, RP11-692M12.5, KIR3DX1, SLC7A14, RP11-468E2.4, RP11-480O10.2,
PRAM1, POLD4, AC129778.2, ZG16, RP11-290O12.1, RPL13AP6, AIPL1, FRRS1L, NIBAN3, ZNF90P3, RP4-785G19.2, TSPAN10, SYNPO2L, RP11-737O24.3, DEGS2, NANOG, RILPL1, RPL5P9, CTD-2521M24.4, GOLGA6L9, GPATCH1, KRT42P, SREK1, RP11-23E10.4, SH2D7,
PPIL6, YWHAEP1, SLC25A48, HMGN1P38, CTCFL, GBP1P1, DSTYK, ZSCAN5A, ZNF850, TLCD2, SLC7A9, RBM22P2, RP11-390M11.1, PRXL2C, MRPS17P1, SFXN2, ATP1A4, SPDYE3, DND1, ZNF526, LIN52, RSPH9, ARHGAP19-SLIT1, FOXH1, CCDC74BP1,
ING5, ZNF774, SLC27A5, GS1-309P15.4, RP11-307A17.2, EFCAB11, LRRC49, TRUB2, GABPB2, CDC20B, CEP104, SLC26A8, TBCAP3, HMGB1P1, AC091492.2, FOXL2NB, LMBR1L, LYPD4, RPL12P42, FAM133DP, JMJD7-PLA2G4B, DGCR6, LCTL, AC009967.3, RP11-820K3.2

Transcription factor: ZNF766 (zinc finger protein 766)
